MSppaaap
Caenorhabditis elegans, Alliance of Genome Resources curated wild-type expression

Embryonic cell of pedigree MSppaaap.

Identifier: WBbt:0006342
Parent terms: is a body wall muscle cell from MS lineage; is a embryonic cell; is a DLR muscle

Genes expressed here (3):
- egl-18 (Putative transcription factor egl-18): (Nematoda Life Stage, in situ reporter) PMID:11532911
- elt-6 (Transcription factor elt-6): (Nematoda Life Stage, in situ reporter) PMID:11532911
- hlh-1 (Myoblast determination protein 1 homolog): (Nematoda Life Stage, immunohistochemistry) PMID:2175254
